Organism: Saccharomyces cerevisiae S288C
Source: Saccharomyces Genome Database phenotype annotations

Genes whose perturbation gives this phenotype (297):
- ADK1 (adenylate kinase ADK1): null, systematic mutation set, K28 killer toxin PMID:19853568
- APN1: null, systematic mutation set, K28 killer toxin PMID:19853568
- APQ12: null, systematic mutation set, K2 PMID:23227207; null, systematic mutation set, K28 killer toxin PMID:19853568
- ARC1: null, systematic mutation set, K2 PMID:23227207; null, systematic mutation set, K28 killer toxin PMID:19853568
- ARL1: null, systematic mutation set, K28 killer toxin PMID:19853568
- ARO1: null, systematic mutation set, K2 PMID:23227207
- ARP5: null, classical genetics, decreased resistance to K1, K28, and HM-1 killer toxins PMID:18628907
- ASA1: conditional, systematic mutation set, elevated temperature (34°C), K28 killer toxin PMID:19853568
- ASC1: null, systematic mutation set, K2 PMID:23227207
- ASI3: null, systematic mutation set, K28 killer toxin PMID:19853568
- ATG22: null, systematic mutation set, K2 PMID:23227207
- ATS1: overexpression, classical genetics, K. lactis zymocin PMID:18466297; null, systematic mutation set, K28 killer toxin PMID:19853568
- BCK1: null, homozygous diploid, HM-1 PMID:23065846
- BEM2: null, systematic mutation set, K2 PMID:23227207
- BNI1: null, systematic mutation set, K2 PMID:23227207
- BPL1 (biotin--): conditional, systematic mutation set, elevated temperature (34°C), K28 killer toxin PMID:19853568
- BRE1: null, classical genetics, decreased resistance to HM-1 and K28 killer toxins PMID:18628907
- BRP1: null, systematic mutation set, K2 PMID:23227207; null, systematic mutation set, K28 killer toxin PMID:19853568
- BRR1: null, systematic mutation set, K28 killer toxin PMID:19853568
- BRX1: conditional, systematic mutation set, elevated temperature (34°C), K28 killer toxin PMID:19853568
- BUD21: null, systematic mutation set, K28 killer toxin PMID:19853568
- BUD23: null, systematic mutation set, K2 PMID:23227207; null, systematic mutation set, K28 killer toxin PMID:19853568
- BUD27: null, systematic mutation set, K2 PMID:23227207; null, systematic mutation set, K28 killer toxin PMID:19853568
- BUD32: null, systematic mutation set, K2 PMID:23227207
- BUR2 (Bur2p): null, systematic mutation set, K28 killer toxin PMID:19853568
- CBC2: null, systematic mutation set, K28 killer toxin PMID:19853568
- CBF5: conditional, systematic mutation set, elevated temperature (34°C), K28 killer toxin PMID:19853568
- CDC10: null, systematic mutation set, K28 killer toxin PMID:19853568
- CDC40: null, systematic mutation set, K2 PMID:23227207; null, systematic mutation set, K28 killer toxin PMID:19853568
- CHL1: null, systematic mutation set, K2 PMID:23227207
- CLP1: conditional, systematic mutation set, elevated temperature (34°C), K28 killer toxin PMID:19853568
- CNM67 (Cnm67p): null, classical genetics, decreased resistance to K1, K28, and HM-1 killer toxins PMID:18628907
- COG5: null, classical genetics, K28 killer toxin, hypersensitive; significant increase in K28 sensitivity using halo and liquid plate growth assays PMID:40557545
- COG6: null, classical genetics, K28 killer toxin, hypersensitive; significant increase in K28 sensitivity using halo and liquid plate growth assays PMID:40557545
- COG7: null, systematic mutation set, K28 killer toxin PMID:19853568; null, classical genetics, K28 killer toxin, hypersensitive; significant increase in K28 sensitivity using halo and liquid plate growth assays PMID:40557545
- COG8: null, classical genetics, K28 killer toxin, hypersensitive; significant increase in K28 sensitivity using halo and liquid plate growth assays PMID:40557545
- CPR7: null, systematic mutation set, K2 PMID:23227207
- CSG2: null, systematic mutation set, K2 PMID:23227207
- CSL4: conditional, systematic mutation set, elevated temperature (34°C), K28 killer toxin PMID:19853568
- CWH41: unspecified, classical genetics PMID:7992502
- DAD1: conditional, systematic mutation set, elevated temperature (34°C), K28 killer toxin PMID:19853568
- DED81: conditional, systematic mutation set, elevated temperature (34°C), K28 killer toxin PMID:19853568
- DEG1: null, systematic mutation set, K28 killer toxin PMID:19853568
- DHR2: conditional, systematic mutation set, elevated temperature (34°C), K28 killer toxin PMID:19853568
- EAF1: null, systematic mutation set, K2 PMID:23227207
- EAT1: null, systematic mutation set, K2 PMID:23227207
- ECM19: unspecified, classical genetics, K1 killer toxin hypersensitive PMID:9335584
- ECM2: unspecified, classical genetics, K1 killer toxin hypersensitive PMID:9335584
- ECM33: unspecified, classical genetics, K1 killer toxin hypersensitive PMID:9335584
- ECM8: unspecified, classical genetics, K1 killer toxin hypersensitive PMID:9335584
- ELP2 (Elongator subunit ELP2): null, systematic mutation set, K28 killer toxin PMID:19853568
- ELP3: null, systematic mutation set, K28 killer toxin PMID:19853568
- ENP2: conditional, systematic mutation set, elevated temperature (34°C), K28 killer toxin PMID:19853568
- ENT3: null, systematic mutation set, K28 killer toxin PMID:19853568
- EXG1: null, classical genetics PMID:7565587
- FCF1: conditional, systematic mutation set, elevated temperature (34°C), K28 killer toxin PMID:19853568
- FIP1: conditional, systematic mutation set, elevated temperature (34°C), K28 killer toxin PMID:19853568
- FUS3: null, systematic mutation set, K2 PMID:23227207
- FYV1: null, systematic mutation set, K28 killer toxin PMID:19853568
- FYV10 (glucose-induced degradation complex subunit FYV10): null, systematic mutation set PMID:12663529
- FYV4: null, systematic mutation set PMID:12663529; null, systematic mutation set, K2 PMID:23227207
- FYV5: null, systematic mutation set, K2 PMID:23227207; null, systematic mutation set, K28 killer toxin PMID:19853568
- FYV7: null, systematic mutation set, K2 PMID:23227207
- GCD1: conditional, systematic mutation set, elevated temperature (34°C), K28 killer toxin PMID:19853568
- GCR2: null, systematic mutation set, K28 killer toxin PMID:19853568
- GCV1: null, systematic mutation set, K2 PMID:23227207
- GLN1 (glutamate--ammonia ligase): conditional, systematic mutation set, elevated temperature (34°C), K28 killer toxin PMID:19853568
- GNA1 (glucosamine 6-phosphate N-acetyltransferase): conditional, systematic mutation set, elevated temperature (34°C), K28 killer toxin PMID:19853568
- GPN2: conditional, systematic mutation set, elevated temperature (34°C), K28 killer toxin PMID:19853568
- GRR1: null, systematic mutation set, K28 killer toxin PMID:19853568
- GRS1: conditional, systematic mutation set, elevated temperature (34°C), K28 killer toxin PMID:19853568
- GTR2: null, systematic mutation set, K2 PMID:23227207
- HFI1: null, systematic mutation set, K2 PMID:23227207
- HGH1: null, systematic mutation set, K2 PMID:23227207
- HOG1: null, homozygous diploid, HM-1 PMID:23065846; null, systematic mutation set, K2 PMID:23227207; null, systematic mutation set, K28 killer toxin PMID:19853568
- HPM1: null, systematic mutation set, K28 killer toxin PMID:19853568
- HPR1: null, systematic mutation set, K28 killer toxin PMID:19853568
- HTZ1: null, systematic mutation set, K28 killer toxin PMID:19853568
- IBA57: null, systematic mutation set, K2 PMID:23227207
- IPA1 (putative polyadenylation protein): conditional, systematic mutation set, elevated temperature (34°C), K28 killer toxin PMID:19853568
- IPI1: conditional, systematic mutation set, elevated temperature (34°C), K28 killer toxin PMID:19853568
- IPI3: conditional, systematic mutation set, elevated temperature (34°C), K28 killer toxin PMID:19853568
- IPP1: conditional, systematic mutation set, elevated temperature (34°C), K28 killer toxin PMID:19853568
- IRA2 (Ras GTPase activating protein IRA2): null, systematic mutation set, K28 killer toxin PMID:19853568
- IRC16 (Irc16p): null, systematic mutation set, K28 killer toxin PMID:19853568
- IWR1: null, classical genetics, decreased resistance to K1, K28, and HM-1 killer toxins PMID:18628907; null, systematic mutation set, K2 PMID:23227207; null, systematic mutation set, K28 killer toxin PMID:19853568
- KEG1: conditional, classical genetics, permissive temperature (25°C) | K1 killer toxin PMID:17893149
- KRE28: null, systematic mutation set, K2 PMID:23227207
- KRE6: unspecified, classical genetics PMID:7992502
- KTD1: null, systematic mutation set, K28 killer toxin PMID:19853568; null, classical genetics, K28 killer toxin, hypersensitive; significant increase in K28 sensitivity using halo and liquid plate growth assays PMID:40557545
- LDB7: null, systematic mutation set, K2 PMID:23227207
- LEA1: null, systematic mutation set, K28 killer toxin PMID:19853568
- LGE1: null, systematic mutation set, K2 PMID:23227207; null, systematic mutation set, K28 killer toxin PMID:19853568
- LRP1: null, systematic mutation set, K2 PMID:23227207
- LSM1: null, classical genetics, decreased resistance to K1, K28, and HM-1 killer toxins PMID:18628907
- LSM2: conditional, systematic mutation set, elevated temperature (34°C), K28 killer toxin PMID:19853568
- LSM6: null, systematic mutation set, K28 killer toxin PMID:19853568
- LST4: null, systematic mutation set, K2 PMID:23227207
- LTV1: null, systematic mutation set, K2 PMID:23227207; null, systematic mutation set, K28 killer toxin PMID:19853568
- MAK16: conditional, systematic mutation set, elevated temperature (34°C), K28 killer toxin PMID:19853568
- MAK3: null, systematic mutation set, K28 killer toxin PMID:19853568
- MAP1: null, systematic mutation set, K2 PMID:23227207
- MCD4: null, classical genetics PMID:16233801
- MCK1: null, systematic mutation set, K28 killer toxin PMID:19853568
- MCM1: conditional, systematic mutation set, elevated temperature (34°C), K28 killer toxin PMID:19853568
- MDM35: null, systematic mutation set, K28 killer toxin PMID:19853568
- MED1: null, systematic mutation set, K2 PMID:23227207
- MED2: null, classical genetics, decreased resistance to HM-1 and K28 killer toxins PMID:18628907; null, systematic mutation set, K28 killer toxin PMID:19853568
- MED6: conditional, systematic mutation set, elevated temperature (34°C), K28 killer toxin PMID:19853568
- MID2: null, homozygous diploid, HM-1 PMID:23065846
- MKS1: unspecified, classical genetics, K1 killer toxin hypersensitive PMID:9335584
- MNN9: null, systematic mutation set, K2 PMID:23227207
- MRE11: unspecified, classical genetics, K1 killer toxin hypersensitive PMID:9335584
- MRT4: null, systematic mutation set, K2 PMID:23227207
- MTQ2: null, systematic mutation set, K2 PMID:23227207
- MTR10: conditional, systematic mutation set, elevated temperature (34°C), K28 killer toxin PMID:19853568
- NAT3: null, systematic mutation set, K28 killer toxin PMID:19853568
- NCL1: null, classical genetics, decreased resistance to HM-1 and K1 killer toxins PMID:18628907
- NCS2: null, systematic mutation set, K28 killer toxin PMID:19853568
- NCS6 (Ncs6p): null, systematic mutation set, K28 killer toxin PMID:19853568
- NHA1: null, systematic mutation set, K28 killer toxin PMID:19853568
- NHP2: conditional, systematic mutation set, elevated temperature (34°C), K28 killer toxin PMID:19853568
- NOP58: conditional, systematic mutation set, elevated temperature (34°C), K28 killer toxin PMID:19853568
- NPL3: null, systematic mutation set, K28 killer toxin PMID:19853568
- NSE3: conditional, systematic mutation set, elevated temperature (34°C), K28 killer toxin PMID:19853568
- NSR1: null, systematic mutation set, K2 PMID:23227207; null, systematic mutation set, K28 killer toxin PMID:19853568
- NTF2: conditional, systematic mutation set, elevated temperature (34°C), K28 killer toxin PMID:19853568
- NUF2: conditional, systematic mutation set, elevated temperature (34°C), K28 killer toxin PMID:19853568
- NUP170: null, systematic mutation set, K28 killer toxin PMID:19853568
- NUP57: conditional, systematic mutation set, elevated temperature (34°C), K28 killer toxin PMID:19853568
- PAA1: null, classical genetics, decreased resistance to HM-1 and K28 killer toxins PMID:18628907
- PAD1 (phenylacrylic acid decarboxylase PAD1): null, systematic mutation set, K2 PMID:23227207
- PAF1: null, systematic mutation set, K28 killer toxin PMID:19853568
- PAH1 (phosphatidate phosphatase PAH1): unspecified, classical genetics, K1 killer toxin hypersensitive PMID:9335584; null, systematic mutation set, K2 PMID:23227207
- PBS2: null, homozygous diploid, HM-1 PMID:23065846; null, systematic mutation set, K2 PMID:23227207; null, systematic mutation set, K28 killer toxin PMID:19853568
- PDE2: null, systematic mutation set, K28 killer toxin PMID:19853568
- PDR18: null, systematic mutation set, K2 PMID:23227207
- PEP1: null, systematic mutation set, K2 PMID:23227207
- PEP3: null, systematic mutation set, K28 killer toxin PMID:19853568
- PFD1: null, systematic mutation set, K2 PMID:23227207
- PFK26: null, homozygous diploid, HM-1 PMID:23065846
- PIB2: null, systematic mutation set, K2 PMID:23227207
- PLC1: null, systematic mutation set, K2 PMID:23227207
- PMA1: conditional, systematic mutation set, elevated temperature (34°C), K28 killer toxin PMID:19853568
- POP4 (RNase P/RNase MRP complex subunit): conditional, systematic mutation set, elevated temperature (34°C), K28 killer toxin PMID:19853568
- POP7: conditional, systematic mutation set, elevated temperature (34°C), K28 killer toxin PMID:19853568
- POR1: null, systematic mutation set, K28 killer toxin PMID:19853568
- POT1: null, systematic mutation set, K2 PMID:23227207
- PRE4: conditional, systematic mutation set, elevated temperature (34°C), K28 killer toxin PMID:19853568
- PRE5: conditional, systematic mutation set, elevated temperature (34°C), K28 killer toxin PMID:19853568
- PRE6: conditional, systematic mutation set, elevated temperature (34°C), K28 killer toxin PMID:19853568
- PRE7: conditional, systematic mutation set, elevated temperature (34°C), K28 killer toxin PMID:19853568
- PRE8: conditional, systematic mutation set, elevated temperature (34°C), K28 killer toxin PMID:19853568
- PRP46: conditional, systematic mutation set, elevated temperature (34°C), K28 killer toxin PMID:19853568
- PRS3: null, systematic mutation set, K28 killer toxin PMID:19853568
- PTC1: unspecified, classical genetics PMID:7992502
- PTH1: null, systematic mutation set, K2 PMID:23227207
- PTK2: null, classical genetics, decreased resistance to K1, K28, and HM-1 killer toxins PMID:18628907; null, systematic mutation set, K28 killer toxin PMID:19853568
- PUP2: conditional, systematic mutation set, elevated temperature (34°C), K28 killer toxin PMID:19853568
- PUP3: conditional, systematic mutation set, elevated temperature (34°C), K28 killer toxin PMID:19853568
- RAD27: null, systematic mutation set, K2 PMID:23227207
- RAD51: null, systematic mutation set, K2 PMID:23227207
- RBA50: conditional, systematic mutation set, elevated temperature (34°C), K28 killer toxin PMID:19853568
- RCY1: null, systematic mutation set, K2 PMID:23227207
- REF2: null, systematic mutation set, K28 killer toxin PMID:19853568
- RIB2: conditional, systematic mutation set, elevated temperature (34°C), K28 killer toxin PMID:19853568
- RIB7: conditional, systematic mutation set, elevated temperature (34°C), K28 killer toxin PMID:19853568
- ROM2: null, homozygous diploid, HM-1 PMID:23065846
- ROX3: null, systematic mutation set, K28 killer toxin PMID:19853568
- RPC37: conditional, systematic mutation set, elevated temperature (34°C), K28 killer toxin PMID:19853568
- RPL12B: null, systematic mutation set, K28 killer toxin PMID:19853568
- RPL14A: null, systematic mutation set, K2 PMID:23227207
- RPL22A: null, systematic mutation set, K28 killer toxin PMID:19853568
- RPL24A: null, systematic mutation set, K2 PMID:23227207
- RPL27A: null, systematic mutation set, K28 killer toxin PMID:19853568
- RPL34A: null, systematic mutation set, K2 PMID:23227207
- RPL34B: null, systematic mutation set, K28 killer toxin PMID:19853568
- RPL5: conditional, systematic mutation set, elevated temperature (34°C), K28 killer toxin PMID:19853568
- RPL7A: null, systematic mutation set, K28 killer toxin PMID:19853568
- RPL9A (60S ribosomal protein uL6 RPL9A): null, systematic mutation set, K28 killer toxin PMID:19853568
- RPN5: conditional, systematic mutation set, elevated temperature (34°C), K28 killer toxin PMID:19853568
- RPN6: conditional, systematic mutation set, elevated temperature (34°C), K28 killer toxin PMID:19853568
- RPS0B: null, systematic mutation set, K28 killer toxin PMID:19853568
- RPS11A: null, systematic mutation set, K28 killer toxin PMID:19853568
- RPS11B: null, systematic mutation set, K28 killer toxin PMID:19853568
- RPS19B: null, systematic mutation set, K28 killer toxin PMID:19853568
- RPS1B: null, systematic mutation set, K28 killer toxin PMID:19853568
- RPS24A (40S ribosomal protein eS24 RPS24A): null, systematic mutation set, K28 killer toxin PMID:19853568
- RPS24B: null, systematic mutation set, K2 PMID:23227207
- RPS27B: null, systematic mutation set, K28 killer toxin PMID:19853568
- RPS6A: null, systematic mutation set, K28 killer toxin PMID:19853568
- RPS6B: null, systematic mutation set, K28 killer toxin PMID:19853568
- RPS8A: null, systematic mutation set, K2 PMID:23227207; null, systematic mutation set, K28 killer toxin PMID:19853568
- RRP8: null, systematic mutation set, K28 killer toxin PMID:19853568
- RSC2: null, systematic mutation set, K28 killer toxin PMID:19853568
- RTF1: null, systematic mutation set, K28 killer toxin PMID:19853568
- RTT10: null, systematic mutation set, K2 PMID:23227207
- RVB2 (RuvB family ATP-dependent DNA helicase reptin): conditional, systematic mutation set, elevated temperature (34°C), K28 killer toxin PMID:19853568
- SAC1: null, systematic mutation set, K2 PMID:23227207
- SAC3: null, systematic mutation set, K28 killer toxin PMID:19853568
- SCL1: conditional, systematic mutation set, elevated temperature (34°C), K28 killer toxin PMID:19853568
- SCS7: null, systematic mutation set, K2 PMID:23227207
- SDO1: conditional, systematic mutation set, elevated temperature (34°C), K28 killer toxin PMID:19853568
- SEH1 (Seh1p): null, classical genetics, HM-1 killer toxin PMID:18628907
- SFP1: null, systematic mutation set, K2 PMID:23227207; null, systematic mutation set, K28 killer toxin PMID:19853568
- SGO1: null, systematic mutation set, K28 killer toxin PMID:19853568
- SGV1: conditional, systematic mutation set, elevated temperature (34°C), K28 killer toxin PMID:19853568
- SIC1: null, systematic mutation set, K2 PMID:23227207
- SIT1: null, systematic mutation set, K2 PMID:23227207
- SIT4: null, systematic mutation set, K28 killer toxin PMID:19853568
- SKI6: unspecified, classical genetics, K1 killer toxin hypersensitive PMID:9335584
- SLM6: null, systematic mutation set, K28 killer toxin PMID:19853568
- SLT2: null, homozygous diploid, HM-1 PMID:23065846
- SLX5: null, systematic mutation set, K2 PMID:23227207
- SLX9: null, systematic mutation set, K28 killer toxin PMID:19853568
- SMD3: conditional, systematic mutation set, elevated temperature (34°C), K28 killer toxin PMID:19853568
- SND2: null, systematic mutation set, K2 PMID:23227207
- SNF2: null, systematic mutation set, K2 PMID:23227207
- SNT309: null, systematic mutation set, K28 killer toxin PMID:19853568
- SNU13: conditional, systematic mutation set, elevated temperature (34°C), K28 killer toxin PMID:19853568
- SNU23: conditional, systematic mutation set, elevated temperature (34°C), K28 killer toxin PMID:19853568
- SNX41: null, systematic mutation set, K2 PMID:23227207
- SOD1: null, systematic mutation set, K28 killer toxin PMID:19853568
- SOH1: null, systematic mutation set, K2 PMID:23227207; null, systematic mutation set, K28 killer toxin PMID:19853568
- SPC72: null, systematic mutation set, K2 PMID:23227207; null, systematic mutation set, K28 killer toxin PMID:19853568
- SPN1: conditional, systematic mutation set, elevated temperature (34°C), K28 killer toxin PMID:19853568
- SPP381: conditional, systematic mutation set, elevated temperature (34°C), K28 killer toxin PMID:19853568
- SPT3 (transcriptional regulator SPT3): null, systematic mutation set, K2 PMID:23227207
- SPT7: null, systematic mutation set, K2 PMID:23227207
- SPT8: null, systematic mutation set, K2 PMID:23227207
- SRB5: null, systematic mutation set, K2 PMID:23227207; null, systematic mutation set, K28 killer toxin PMID:19853568
- SRB6: conditional, systematic mutation set, elevated temperature (34°C), K28 killer toxin PMID:19853568
- SRP54: conditional, systematic mutation set, elevated temperature (34°C), K28 killer toxin PMID:19853568
- SSD1: null, systematic mutation set, K2 PMID:23227207
- SSE1: null, systematic mutation set, K2 PMID:23227207
- SSK1: null, homozygous diploid, HM-1 PMID:23065846; null, systematic mutation set, K2 PMID:23227207; null, systematic mutation set, K28 killer toxin PMID:19853568
- SSK2: null, homozygous diploid, HM-1 PMID:23065846; null, systematic mutation set, K2 PMID:23227207
- STE11: null, systematic mutation set, K28 killer toxin PMID:19853568
- STO1: null, systematic mutation set, K28 killer toxin PMID:19853568
- STS1: conditional, systematic mutation set, elevated temperature (34°C), K28 killer toxin PMID:19853568
- SUI1: conditional, systematic mutation set, elevated temperature (34°C), K28 killer toxin PMID:19853568
- SWC5: null, systematic mutation set, K28 killer toxin PMID:19853568
- SWI6: null, homozygous diploid, HM-1 PMID:23065846
- SWR1: null, systematic mutation set, K28 killer toxin PMID:19853568
- TAD2: conditional, systematic mutation set, elevated temperature (34°C), K28 killer toxin PMID:19853568
- TAD3: conditional, systematic mutation set, elevated temperature (34°C), K28 killer toxin PMID:19853568
- TAH1: null, systematic mutation set, K2 PMID:23227207
- TAX4: null, systematic mutation set, K2 PMID:23227207
- TFC8: conditional, systematic mutation set, elevated temperature (34°C), K28 killer toxin PMID:19853568
- TGS1: null, systematic mutation set, K28 killer toxin PMID:19853568
- THO2 (Tho2p): null, systematic mutation set, K28 killer toxin PMID:19853568
- THP1: null, classical genetics, K28 killer toxin PMID:18628907
- TIF3: null, systematic mutation set, K28 killer toxin PMID:19853568
- TLG2: null, classical genetics, HM-1 killer toxin PMID:18628907
- TOA1: conditional, systematic mutation set, elevated temperature (34°C), K28 killer toxin PMID:19853568
- TRM11: null, classical genetics, decreased resistance to HM-1 and K28 killer toxins PMID:18628907
- TRM5: conditional, systematic mutation set, elevated temperature (34°C), K28 killer toxin PMID:19853568
- TTI1: conditional, systematic mutation set, elevated temperature (34°C), K28 killer toxin PMID:19853568
- UBA4: null, systematic mutation set, K28 killer toxin PMID:19853568
- UBP3 (mRNA-binding ubiquitin-specific protease UBP3): null, systematic mutation set, K28 killer toxin PMID:19853568
- UGP1: reduction of function, classical genetics PMID:17531808
- URE2: null, systematic mutation set, K28 killer toxin PMID:19853568
- UTP23: conditional, systematic mutation set, elevated temperature (34°C), K28 killer toxin PMID:19853568
- UTP8 (Utp8p): conditional, systematic mutation set, elevated temperature (34°C), K28 killer toxin PMID:19853568
- VAM6: null, classical genetics, decreased resistance to HM-1 and K28 killer toxins PMID:18628907; null, systematic mutation set, K2 PMID:23227207
- VAM7: null, systematic mutation set, K28 killer toxin PMID:19853568
- VID22: null, systematic mutation set, K2 PMID:23227207
- VMA11: null, systematic mutation set, K28 killer toxin PMID:19853568
- VMA13: null, systematic mutation set, K2 PMID:23227207
- VMA7 (H(+)-transporting V1 sector ATPase subunit F): null, systematic mutation set, K2 PMID:23227207
- VPH1: null, systematic mutation set, K28 killer toxin PMID:19853568
- VPS15: null, systematic mutation set, K28 killer toxin PMID:19853568
- VPS16: null, systematic mutation set, K28 killer toxin PMID:19853568
- VPS33: null, systematic mutation set, K28 killer toxin PMID:19853568
- VPS41 (Vps41p): null, systematic mutation set, K2 PMID:23227207; null, systematic mutation set, K28 killer toxin PMID:19853568
- VPS52: null, systematic mutation set, K28 killer toxin PMID:19853568
- VPS53: null, classical genetics, HM-1 killer toxin PMID:18628907
- VPS72: null, systematic mutation set, K28 killer toxin PMID:19853568
- YBL071C: null, systematic mutation set, K28 killer toxin PMID:19853568
- YBL094C: null, systematic mutation set, K2 PMID:23227207
- YBR174C: null, systematic mutation set, K28 killer toxin PMID:19853568
- YBR287W: null, systematic mutation set, K2 PMID:23227207
- YCL007C: null, systematic mutation set, K28 killer toxin PMID:19853568
- YDR341C: conditional, systematic mutation set, elevated temperature (34°C), K28 killer toxin PMID:19853568
- YDR417C: null, systematic mutation set, K28 killer toxin PMID:19853568
- YDR455C: null, systematic mutation set, K2 PMID:23227207
- YGL024W: null, systematic mutation set, K28 killer toxin PMID:19853568
- YGR064W: null, systematic mutation set, K28 killer toxin PMID:19853568
- YGR160W: null, systematic mutation set, K2 PMID:23227207
- YGR164W: null, systematic mutation set, K2 PMID:23227207
- YGR210C: null, classical genetics, decreased resistance to HM-1 and K28 killer toxins PMID:18628907
- YLR317W: conditional, systematic mutation set, elevated temperature (34°C), K28 killer toxin PMID:19853568
- YML009W-B: null, systematic mutation set, K28 killer toxin PMID:19853568
- YNL120C: null, systematic mutation set, K2 PMID:23227207; null, systematic mutation set, K28 killer toxin PMID:19853568
- YNL234W: null, systematic mutation set, K2 PMID:23227207
- YOL050C: null, systematic mutation set, K28 killer toxin PMID:19853568
- YPS1: null, systematic mutation set, K2 PMID:23227207

Phenotype: killer toxin resistance: decreased
The level of resistance to killer toxin, which is encoded on double-stranded RNA viruses carried by some yeast strains.
